Set: Probenecid
Species: Homo sapiens
Database: Enrichr library IDG Drug Targets 2022
Set type: protein targets of a drug or compound
Resource: https://drugcentral.org/

Genes (9):
CA12, CA2, CA9, SLC22A11, SLC22A12, SLC22A6, SLC22A8, TRPV2, UGT1A7
